Organism: Homo sapiens
Source: DIANA-TarBase v9

Targets supported by HITS-CLIP (68):
KAT6B, PRC1, TTC28, KLHL15, ENSG00000289517, APOLD1, GNL2, SC5D, NTN4, H1-10, SYBU, LGR4, DHCR24, BCOR, USP1, SMARCA2, CEMIP2, SEL1L, DICER1, MYRF, CNNM4, RHOB, MAN2A1, ENSG00000284946, CLTCL1,
TMEM248, YAP1, RBM26, B2M, DNAJA1, COQ9, BBX, PPP1R9A, MT-ND1, RIC1, GXYLT1, NCKAP5, LMBR1, CCT5, PIM2, CAND1, DDX47, SLC11A2, POLDIP3, YTHDF3, ELOVL5, SERPINE1, N4BP3, GIGYF1, FEM1C,
LPCAT1, ARMC8, IPO7, DCTN4, RPL8, IQGAP1, DDX6, MAP3K4, SLC9A1, MGAT4B, PSMB3, CCZ1B, PTPRJ, PPTC7, TGFBR2, LAMC1, CD9, DHX15

Targets supported by Luciferase Reporter Assay (1):
- CDKN1A (cyclin dependent kinase inhibitor 1A)

Targets supported by PAR-CLIP (6):
ACVR2B, MEA1, SIRT1, TCF20, WHRN, ZNF703

microRNA: hsa-miR-515-3p
